Relations of Homo sapiens DGKE in curated interaction databases, through Pathway Commons

DGKE interacts with ADCK2 (IntAct/BioGRID) [PMID 32707033]; AMFR (BioGRID) [PMID 32614325]; ARRB1 (IntAct/BioGRID) [PMID 17620599]; ARRB2 (IntAct/BioGRID) [PMID 17620599]; BRD1 (BioGRID) [PMID 31753913]; BRD8 (BioGRID) [PMID 31753913]; C3orf52 (BioGRID) [PMID 33961781]; CCDC47 (BioGRID) [PMID 35271311]; CCNF (BioGRID) [PMID 36114006]; CD74 (IntAct/BioGRID) [PMID 30833792]; CFTR (IntAct) [PMID 36012204]; CUL3 (BioGRID) [PMID 35563538]; DERL1 (BioGRID) [PMID 34079125]; DNAJC25 (BioGRID) [PMID 33957083]; FKBP8 (BioGRID) [PMID 32877691]; GPRC5D (BioGRID) [PMID 33961781]; GRK4 (IntAct/BioGRID) [PMID 32707033]; HEATR3 (BioGRID) [PMID 33961781]; HRAS (BioGRID) [PMID 30655611]; HSD17B11 (BioGRID) [PMID 34079125]; HSD3B7 (BioGRID) [PMID 34079125]; IFT46 (IntAct/BioGRID) [PMID 27173435]; IFT70A (IntAct/BioGRID) [PMID 27173435]; JAK3 (IntAct/BioGRID) [PMID 32707033]; LMBR1L (BioGRID) [PMID 31073040].
DGKE interacts with MARCHF4 (BioGRID) [PMID 32614325]; MRPL44 (IntAct/BioGRID) [PMID 21988832]; NTRK1 (IntAct/BioGRID) [PMID 35384245]; NTRK3 (IntAct/BioGRID) [PMID 35384245]; NUDC (IntAct/BioGRID) [PMID 17353931]; NUF2 (IntAct/BioGRID) [PMID 17353931]; OTULINL (BioGRID) [PMID 31056421]; P2RY6 (IntAct/BioGRID) [PMID 30833792]; PAICS (IntAct/BioGRID) [PMID 17353931]; PDHA1 (IntAct/BioGRID) [PMID 17353931]; PLEKHA4 (BioGRID) [PMID 31091453]; POMK (IntAct/BioGRID) [PMID 32707033]; PRKAG3 (IntAct/BioGRID) [PMID 32707033]; PRKN (BioGRID) [PMID 35509820]; PSKH2 (IntAct/BioGRID) [PMID 32707033]; PTPN5 (BioGRID) [PMID 27432908]; RAB7A (BioGRID) [PMID 34432599]; RAF1 (IntAct/BioGRID) [PMID 32707033]; RNF4 (BioGRID) [PMID 29180619]; RPN2 (BioGRID) [PMID 34079125]; SCAP (BioGRID) [PMID 33961781]; SEC62 (BioGRID) [PMID 34079125]; SET (IntAct/BioGRID) [PMID 17353931]; SLC15A3 (IntAct/BioGRID) [PMID 30833792]; SLC16A11 (IntAct) [PMID 28666119].
DGKE interacts with SPRTN (BioGRID) [PMID 33567341]; ST7 (BioGRID) [PMID 29395067]; STYK1 (IntAct/BioGRID) [PMID 32707033]; TCTN2 (IntAct/BioGRID) [PMID 26638075]; TCTN3 (IntAct/BioGRID) [PMID 26638075]; TRIM33 (BioGRID) [PMID 31753913]; TSPAN17 (BioGRID) [PMID 26186194, 33961781]; TTYH1 (BioGRID) [PMID 33961781]; UNC93B1 (IntAct/BioGRID) [PMID 30833792]; ZNRF4 (BioGRID) [PMID 32614325].